gpc1
Homo sapiens, Harmonizome dataset GeneRIF Biological Term Annotations

glypican 1. Cell surface heparan sulfate proteoglycans are composed of a membrane-associated protein core substituted with a variable number of heparan sulfate chains. Members of the glypican-related integral membrane proteoglycan family (GRIPS) contain a core protein anchored to the cytoplasmic membrane via a glycosyl phosphatidylinositol linkage. These proteins may play a role in the control of cell division and growth regulation. [provided by RefSeq, Jul 2008] (NCBI Entrez Gene Database, 2817)

Set type: biological term
Association: gene-biological term associations from literature-supported statements describing functions of genes
Measurement: association by literature curation

Genes (6):
- MIR149 (microRNA 149)
- GPC3 (glypican 3)
- HSPG2 (heparan sulfate proteoglycan 2)
- MIR96 (microRNA 96)
- SKP2 (S-phase kinase associated protein 2)
- GPC1 (glypican 1)
